Organism: Homo sapiens
Source: CellMarker 2.0
Tissue: Soft tissue
Condition: normal

Marker genes (1):
- CD8B (CD8 subunit beta): experiment (PMID 31942077)

Cell type: CD8+ T cell, Soft tissue
Cell Ontology: CL:0000625
Papers: B cells are associated with survival and immunotherapy response in sarcoma. Nature 2020 (PMID 31942077)
